Arts syndrome
Rattus norvegicus, Alliance of Genome Resources disease annotations

An X-linked disease that is characterized by profound congenital sensorineural hearing impairment, early-onset hypotonia, delayed motor development, mild to moderate intellectual disability, ataxia, and increased risk of infection and has material basis in mutations of the PRPS1 gene.

Identifier: DOID:0050647
Synonyms: ARTS; fatal X-linked ataxia with deafness and loss of vision; lethal ataxia-deafness-optic atrophy; lethal ataxia with deafness and optic atrophy; MRXS18; MRXSARTS
Parent terms: is a syndromic X-linked intellectual disability; is a syndrome; is a Ataxia; is a Deaf-Blind Disorders
Evidence codes: IEA electronic annotation

Associated genes (5):
- Prps1 (phosphoribosyl pyrophosphate synthetase 1): implicated via orthology, IEA based on PRPS1 (Hsa)
- Prps1l3 (phosphoribosyl pyrophosphate synthetase 1-like 3): implicated via orthology, IEA based on PRPS1 (Hsa)
- Prpsap2 (phosphoribosyl pyrophosphate synthetase-associated protein 2): implicated via orthology, IEA based on PRS1 (Sce)
- Pitx2 (paired-like homeodomain 2): implicated via orthology, IEA based on PITX2 (Hsa)
- Prpsap1 (phosphoribosyl pyrophosphate synthetase-associated protein 1): implicated via orthology, IEA based on PRS1 (Sce)
